Disease: idiopathic generalized epilepsy 20
Species: Homo sapiens
Database: Alliance of Genome Resources disease annotations
Description: A generalized epilepsy characterized by partial epilepsy, with onset usually early in the first decade of life, that evolves to include complex partial seizures and secondary generalized tonic-clonic seizures associated with focal, and sometimes diffuse, EEG abnormalities that has material basis in compound heterozygous mutation in the ZFHX3 gene on chromosome 16q22.
Identifier: DOID:0070783
Synonyms: EIG20
Parent terms: is a autosomal recessive disease; is a Idiopathic Generalized Epilepsy
Evidence codes: IAGP association of genotype and phenotype

Associated genes (1):
- ZFHX3 (zinc finger homeobox 3): implicated, IAGP
